# MP_ABNORMAL_CORONARY_VESSEL_MORPHOLOGY

Organism: Mus musculus
Source: MSigDB 2026.2.Mm, Mammalian Phenotype Ontology

any structural anomaly of any of the arteries or veins that supply blood to the heart or return blood from the heart muscles to the circulation

Members (59):
- Cmip (c-Maf inducing protein)
- Zmynd11 (zinc finger, MYND domain containing 11)
- Adm (adrenomedullin)
- Sufu (SUFU negative regulator of hedgehog signaling)
- Slc5a7 (solute carrier family 5 (choline transporter), member 7)
- Ryr1 (ryanodine receptor 1, skeletal muscle)
- Smarca4 (SWI/SNF related, matrix associated, actin dependent regulator of chromatin, subfamily a, member 4)
- Rpgrip1l (Rpgrip1-like)
- Dnaaf4 (dynein axonemal assembly factor 4)
- Setd5 (SET domain containing 5)
- Coro1c (coronin, actin binding protein 1C)
- Tgfbr2 (transforming growth factor, beta receptor II)
- Tdg (thymine DNA glycosylase)
- 1700067K01Rik (RIKEN cDNA 1700067K01 gene)
- Actn4 (actinin alpha 4)
- Lbx1 (ladybird homeobox 1)
- Gpc3 (glypican 3)
- Thbs4 (thrombospondin 4)
- Gata4 (GATA binding protein 4)
- Dync2h1 (dynein cytoplasmic 2 heavy chain 1)
- Prmt7 (protein arginine N-methyltransferase 7)
- Sgcd (sarcoglycan, delta (dystrophin-associated glycoprotein))
- Pdgfb (platelet derived growth factor subunit B)
- Plxnd1 (plexin D1)
- Zfpm2 (zinc finger protein, multitype 2)
- Plekhg5 (pleckstrin homology and RhoGEF domain containing G5)
- Ift88 (intraflagellar transport 88)
- Traf6 (TNF receptor-associated factor 6)
- Mgrn1 (mahogunin, ring finger 1)
- Speg (SPEG complex locus)
- Gja1 (gap junction protein, alpha 1)
- Nat8f5 (N-acetyltransferase 8 (GCN5-related) family member 5)
- Anks6 (ankyrin repeat and sterile alpha motif domain containing 6)
- Atp11a (ATPase, class VI, type 11A)
- Cog6 (component of oligomeric golgi complex 6)
- Tbx18 (T-box18)
- Sptbn1 (spectrin beta, non-erythrocytic 1)
- Megf8 (multiple EGF-like-domains 8)
- Sox4 (SRY (sex determining region Y)-box 4)
- Myh10 (myosin, heavy polypeptide 10, non-muscle)
- Itga4 (integrin alpha 4)
- Ltbp1 (latent transforming growth factor beta binding protein 1)
- Ahr (aryl-hydrocarbon receptor)
- Enpp1 (ectonucleotide pyrophosphatase/phosphodiesterase 1)
- Smad6 (SMAD family member 6)
- Hspg2 (perlecan (heparan sulfate proteoglycan 2))
- Fas (Fas cell surface death receptor)
- Arid2 (AT-rich interaction domain 2)
- Jarid2 (jumonji and AT-rich interaction domain containing 2)
- Pitx2 (paired-like homeodomain transcription factor 2)
- Bcas3 (BCAS3 microtubule associated cell migration factor)
- Hectd1 (HECT domain E3 ubiquitin protein ligase 1)
- Nrp1 (neuropilin 1)
- Hexim1 (hexamethylene bis-acetamide inducible 1)
- Syt1 (synaptotagmin I)
- Tgfbr1 (transforming growth factor, beta receptor I)
- Rrm2b (ribonucleotide reductase M2 B (TP53 inducible))
- Pdpn (podoplanin)
- Vegfa (vascular endothelial growth factor A)

Exact source: MP:0010551
